# L-leucine:2-oxoglutarate transaminase activity

Organism: Candidozyma auris
Source: Gene Ontology annotations
Aspect: molecular function
Evidence codes: IEA electronic annotation

Catalysis of the reaction:L-leucine + 2-oxoglutarate = 4-methyl-2-oxopentanoate + L-glutamate.

Genes annotated directly (1):
- B9J08_002453: enables, IEA

Identifier: GO:0052654
Synonyms: L-leucine aminotransferase activity; L-leucine-2-oxoglutarate transaminase activity
Parent terms: is a branched-chain-amino-acid:2-oxoglutarate transaminase activity
